GO term: otolith mineralization completed early in development
Species: Xenopus laevis
Database: Gene Ontology annotations
Description: The formation of otoliths during embryogenesis with completion in early postembryonic development. Formation occurs by precipitation of specific crystal forms of calcium carbonate around an organic core of extracellular matrix proteins. Otoconia (otoliths) are small (~10 micron) dense extracellular particles present in the otolith end organs of the vertebrate inner ear.
Identifier: GO:0031173
Synonyms: otoconia mineralization; otoconium mineralization
Parent terms: is a otolith mineralization
Aspect: biological process
Evidence codes: ISS sequence or structural similarity

Genes annotated directly (1):
- atg4b.L (autophagy related 4B, cysteine peptidase L homeolog): acts upstream of or within, ISS
